phosphatidylinositol-4,5-bisphosphate phosphatase activity
Rattus norvegicus, Gene Ontology annotations

Catalysis of the reaction: 1-phosphatidyl-1D-myo-inositol 4,5-bisphosphate + H2O = 1-phosphatidyl-1D-myo-inositol phosphate + phosphate.

Identifier: GO:0106019
Parent terms: is a phosphatidylinositol bisphosphate phosphatase activity
Child terms with annotated genes: phosphatidylinositol-4,5-bisphosphate 5-phosphatase activity (11); phosphatidylinositol-4,5-bisphosphate 4-phosphatase activity (2)
Aspect: molecular function
Evidence codes: IDA direct assay

Genes annotated directly (1):
- Inpp5e (inositol polyphosphate-5-phosphatase E): enables, IDA PMID:21436142

Further genes annotated to more specific terms (12):
Plcd1, Inpp5j, Pip4p1, Ocrl, Fig4, Inpp5d, Synj2, Inpp5b, Synj1, Inpp5k, Ptprq, Pip4p2
